GO term: clathrin-coated endocytic vesicle
Species: Mus musculus
Database: Gene Ontology annotations
Description: A clathrin-coated, membrane-bounded intracellular vesicle formed by invagination of the plasma membrane around an extracellular substance.
Identifier: GO:0045334
Parent terms: is a clathrin-coated vesicle; is a endocytic vesicle
Child terms with annotated genes: clathrin-coated endocytic vesicle membrane (15)
Aspect: cellular component
Evidence codes: IBA biological aspect of ancestor; IDA direct assay; IEA electronic annotation; ISO sequence orthology; ISS sequence or structural similarity

Genes annotated directly (8):
- Cltc (clathrin heavy chain): is active in, IBA
- Rab35 (RAB35, member RAS oncogene family): located in, IEA; ISO
- Inpp5f (inositol polyphosphate-5-phosphatase F): is active in, IBA | located in, IDA PMID:25869668; IEA; ISO
- Cpne6 (copine VI): located in, IDA PMID:21087455
- Lmbrd1 (LMBR1 domain containing 1): located in, IDA PMID:24078630
- Myo1e (myosin IE): colocalizes with, ISS; IEA; ISO
- Cemip (cell migration inducing protein, hyaluronan binding): located in, ISS; IEA; ISO
- Myo6 (myosin VI): colocalizes with, IEA; ISO

Genes annotated directly: located in, ISO (4):
Ctla4 Dnm2 Ngfr Slc5a7

Shown not to apply (1):
- Cpne2 (copine II): located in, IDA PMID:21087455

Further genes annotated to more specific terms (15):
- Ap2a1 (adaptor-related protein complex 2, alpha 1 subunit)
- Snap91 (synaptosomal-associated protein 91)
- Slc18a3 (solute carrier family 18 (vesicular monoamine), member 3)
- Epn2 (epsin 2)
- Ap2b1 (adaptor-related protein complex 2, beta 1 subunit)
- Tbc1d5 (TBC1 domain family, member 5)
- Ap2a2 (adaptor-related protein complex 2, alpha 2 subunit)
- Eps15 (EGFR pathway substrate 15)
- Ston1 (stonin 1)
- Ap2s1 (adaptor-related protein complex 2, sigma 1 subunit)
- Ap2m1 (adaptor-related protein complex 2, mu 1 subunit)
- Sgip1 (SH3-domain GRB2-like (endophilin) interacting protein 1)
- Tyrp1 (tyrosinase-related protein 1)
- Btbd8 (BTB domain containing 8)
- Ston2 (stonin 2)
